Relations of Homo sapiens IRF8 in curated interaction databases, through Pathway Commons

IRF8 interacts with ARID4B (IntAct/BioGRID) [PMID 35140242]; BCL9 (IntAct/BioGRID) [PMID 35140242]; CBL (BioGRID) [PMID 15837792]; CDK4 (IntAct/BioGRID) [PMID 21903422]; CEP152 (IntAct/BioGRID) [PMID 35140242]; CIC (IntAct/BioGRID) [PMID 35140242]; COPS2 (IntAct/BioGRID/HPRD) [PMID 10991940, 21903422]; COPS4 (IntAct/BioGRID) [PMID 21903422]; COPS5 (IntAct/BioGRID) [PMID 21903422]; COPS6 (IntAct/BioGRID) [PMID 21903422]; DNTTIP1 (IntAct/BioGRID) [PMID 35140242]; EHMT1 (IntAct/BioGRID) [PMID 35140242]; EHMT2 (IntAct/BioGRID) [PMID 35140242]; ETV6 (BioGRID) [PMID 17579016]; FLI1 (IntAct/BioGRID) [PMID 35140242]; FLOT1 (IntAct/BioGRID) [PMID 35140242]; FLOT2 (IntAct/BioGRID) [PMID 35140242]; GPS1 (IntAct/BioGRID) [PMID 21903422]; HIVEP1 (IntAct/BioGRID) [PMID 35140242]; HSPE1 (IntAct/BioGRID) [PMID 30021884]; IFNA10 (IntAct) [PMID 33179750]; IRF1 (BioGRID/HPRD) [PMID 7768900, 9742224, 11483597]; IRF2 (BioGRID/HPRD) [PMID 7768900]; IRF6 (IntAct/BioGRID) [PMID 21903422]; KDM6A (IntAct/BioGRID) [PMID 35140242].
IRF8 interacts with KMT2D (IntAct/BioGRID) [PMID 35140242]; MID1 (IntAct/BioGRID) [PMID 21903422]; MYBL2 (IntAct/BioGRID) [PMID 35140242]; MYH14 (IntAct/BioGRID) [PMID 35140242]; MYO6 (IntAct/BioGRID) [PMID 35140242]; NFIA (IntAct/BioGRID) [PMID 35140242]; NFKB1 (BioGRID) [PMID 8550813]; NR2C2 (IntAct/BioGRID) [PMID 35140242]; OPTN (IntAct) [PMID 32814053]; PDGFRB (BioGRID) [PMID 22262849]; PDIA4 (IntAct/BioGRID) [PMID 35140242]; PRR12 (IntAct/BioGRID) [PMID 35140242]; RELA (BioGRID) [PMID 8550813]; SMURF2 (BIND/HPRD) [PMID 15761153]; SPI1 (BioGRID/HPRD) [PMID 9593745, 10734131, 11483597, 17200120]; SQSTM1 (BioGRID) [PMID 19201866]; TAF1 (BIND) [PMID 12808131]; TFE3 (IntAct/BioGRID) [PMID 35140242]; TLE1 (IntAct/BioGRID) [PMID 35140242]; TNFSF10 (IntAct) [PMID 33179750]; TOP1 (BioGRID) [PMID 12549820]; TPM1 (IntAct/BioGRID) [PMID 35140242]; TPM4 (IntAct/BioGRID) [PMID 35140242]; TRAF6 (BioGRID/HPRD) [PMID 16484229]; TRIM21 (BioGRID) [PMID 17579016].
IRF8 interacts with USP4 (BioGRID) [PMID 28477415]; VPS72 (IntAct/BioGRID) [PMID 35140242]; ZBTB10 (IntAct/BioGRID) [PMID 35140242]; ZBTB17 (BioGRID/HPRD) [PMID 12904288]; ZNF512B (IntAct/BioGRID) [PMID 35140242]; ZNF609 (IntAct/BioGRID) [PMID 35140242]; ZNF644 (IntAct/BioGRID) [PMID 35140242].